Organism: Drosophila melanogaster
Source: FlyEnrichr library GO Biological Process GeneRIF Predicted zscore
Set type: genes predicted for the term from their co-expression with genes already linked to it

Genes (80):
- crb (crumbs)
- Nrx-IV (Neurexin IV)
- Sema2b (Semaphorin 2b)
- emc (extra macrochaetae)
- uif (uninflatable)
- Fas3 (Fasciclin 3)
- PlexB (Plexin B)
- sinu (sinuous)
- sano (serrano)
- fz (frizzled)
- ds (dachsous)
- Inx2 (Innexin 2)
- 18w (18 wheeler)
- ptc (patched)
- lbl (ladybird late)
- mth (methuselah)
- Cad99C (Cadherin 99C)
- brk (brinker)
- rols (rolling pebbles)
- en (engrailed)
- DCP2 (Decapping protein 2)
- disp (dispatched)
- fra (frazzled)
- hbs (hibris)
- pzg (putzig)
- ft (fat)
- shg (shotgun)
- ed (echinoid)
- eyg (eyegone)
- sdk (sidekick)
- jing (jing)
- br (broad)
- CBP (sarcoplasmic calcium-binding protein)
- klar (klarsicht)
- mirr (mirror)
- Cirl (Calcium-independent receptor for alpha-latrotoxin)
- Psi (P-element somatic inhibitor)
- EcR (Ecdysone receptor)
- hh (hedgehog)
- Act5C (Actin 5C)
- trn (tartan)
- CtBP (C-terminal Binding Protein)
- vari (varicose)
- tkv (thickveins)
- kkv (krotzkopf verkehrt)
- ec (echinus)
- fz2 (frizzled 2)
- ttk (tramtrack)
- PlexA (Plexin A)
- Egfr (Epidermal growth factor receptor)
- fng (fringe)
- Cad96Ca (Cadherin 96Ca)
- Wnt5 (Wnt oncogene analog 5)
- ck (crinkled)
- dlp (dally-like)
- esn (espinas)
- grh (grainy head)
- Dad (Daughters against dpp)
- ihog (interference hedgehog)
- Dlish (Dachs ligand with SH3s)
- Ser (Serrate)
- Inx3 (Innexin 3)
- noc (no ocelli)
- bowl (brother of odd with entrails limited)
- pyd (polychaetoid)
- kug (kugelei)
- wnd (wallenda)
- Toll-7 (Toll-7)
- N (Notch)
- gukh (GUK-holder)
- Gli (Gliotactin)
- ogre (optic ganglion reduced)
- sas (stranded at second)
- ci (cubitus interruptus)
- Tollo (tollo)
- Tnks (tankyrase)
- nkd (naked cuticle)
- psq (pipsqueak)
- pk (prickle)
- fj (four-jointed)

Set: developmental pigmentation (GO:0048066)
